Organism: Homo sapiens
Source: Rat Genome Database disease ontology annotations
Evidence codes: EXP inferred from experiment; IAGP association of genotype and phenotype; IEP expression pattern

Genes annotated directly (6):
- CYP11A1 (cytochrome P450 family 11 subfamily A member 1): IAGP from ClinVar PMID:15507506
- CYP17A1 (cytochrome P450 family 17 subfamily A member 1): IAGP from ClinVar PMID:12466376; IAGP from ClinVar PMID:25741868
- CYP21A2 (cytochrome P450 family 21 subfamily A member 2): EXP from CTD; IAGP from ClinVar; IAGP from OMIM; 14 more
- DCC (DCC netrin 1 receptor): IAGP from ClinVar PMID:24808016
- IGFALS (insulin like growth factor binding protein acid labile subunit): IEP PMID:21636299
- IGFBP3 (insulin like growth factor binding protein 3): IEP PMID:21636299

Disease: Congenital Adrenal Hyperplasia due to 21 Hydroxylase Deficiency
Identifier: DOID:9003733
Synonyms: 21 alpha hydroxylase deficiency; 21 hydroxylase deficiency; 21-HYDROXYLASE-DEFICIENT CONGENITAL ADRENAL HYPERPLASIA; adrenal gland hyperplasia III; adrenal hyperplasia III; Attenuated congenital adrenal hyperplasia
Parent terms: is a congenital adrenal hyperplasia
